Organism: Homo sapiens
Source: Alliance of Genome Resources disease annotations
Evidence codes: IAGP association of genotype and phenotype

Associated genes (1):
- PEX11B (peroxisomal biogenesis factor 11 beta): implicated, IAGP

Disease: peroxisome biogenesis disorder 14B
A peroxisome biogenesis disorder that is characterized clinically by mild intellectual disability, congenital cataracts, progressive hearing loss, and polyneuropathy and that has material basis in homozygous mutation in the PEX11B gene on chromosome 1q21.
Identifier: DOID:0081274
Synonyms: PEX11B-RELATED CONDITION; PEX14B
Parent terms: is a autosomal recessive disease; is a Peroxisome Biogenesis Disorder, Complementation Group 14
